Relations of Homo sapiens BIRC5 in curated interaction databases, through Pathway Commons

BIRC5 interacts with AIP (BioGRID) [PMID 19366855]; ANLN (BioGRID) [PMID 31586073]; APBB2 (IntAct) [PMID 32814053]; APP (IntAct) [PMID 32814053]; ATF2 (BIND) [PMID 15546613]; ATG12 (BioGRID) [PMID 31612776]; ATG5 (BioGRID) [PMID 23945651, 31612776]; ATL3 (BioGRID) [PMID 35271311]; AURKA (IntAct/DIP/BioGRID) [PMID 19357306]; AURKB (BIND/IntAct/DIP/BioGRID/HPRD) [PMID 11516652, 11976319, 12419797, 12925766, 16291752, 17099693 and 16 more]; AURKC (IntAct/BioGRID) [PMID 21988832, 27332895]; BCL6 (BIND) [PMID 15531890, 15577913]; BECN1 (IntAct/BioGRID) [PMID 20638385, 26148234]; BIRC2 (BioGRID) [PMID 15218035, 15665297, 25635055]; BIRC3 (BioGRID) [PMID 15218035]; BIRC6 (HPRD) [PMID 18329369]; CASP3 (BioGRID/HPRD) [PMID 9850056, 11170436]; CASP7 (BioGRID/HPRD) [PMID 9850056, 11170436]; CASP9 (IntAct/BioGRID/HPRD) [PMID 11024045, 11069302, 25241761]; CBX5 (BioGRID) [PMID 36129980]; CCDC102A (IntAct/BioGRID) [PMID 28514442, 33961781]; CCDC85B (IntAct/BioGRID) [PMID 32296183]; CDCA8 (IntAct/DIP/BioGRID/HPRD) [PMID 15249581, 15260989, 16291752, 16571674, 17099693, 17956729 and 10 more]; CDK1 (IntAct/BioGRID/HPRD) [PMID 11069302, 11861764, 17681274]; CDK2 (BioGRID) [PMID 11069302].
BIRC5 interacts with CDK4 (BioGRID/HPRD) [PMID 10713676]; CENPA (HPRD) [PMID 17099693]; CHMP4C (BioGRID) [PMID 31586073]; CLPP (DIP) [PMID 27389535]; COPS5 (BioGRID) [PMID 29596838]; COQ7 (DIP) [PMID 27389535]; CST1 (BioGRID) [PMID 33961781]; CTBP2 (BioGRID) [PMID 30585266]; CTNNB1 (BIND) [PMID 15304487]; CUL4A (BioGRID) [PMID 30945288]; CUL4B (BioGRID) [PMID 30945288]; CUL9 (BioGRID) [PMID 35505093]; DCTN1 (IntAct) [PMID 32814053]; DEPDC1B (BioGRID) [PMID 34330893]; DIABLO (IntAct/BioGRID/HPRD) [PMID 12660240, 14699067, 15541727, 21536684, 23251006]; DNAJC19 (DIP) [PMID 27389535]; E2F1 (BIND) [PMID 10766737, 11799066, 11799067, 15271987]; E2F2 (BIND) [PMID 10766737]; E2F3 (BIND) [PMID 10766737, 15271987]; E2F4 (BIND) [PMID 10766737, 11799066, 11799067, 15271987, 15525513, 15782160]; E2F5 (BIND) [PMID 15271987]; ELAVL1 (BioGRID) [PMID 19322201]; ESR1 (BIND) [PMID 15304487]; ETS2 (BIND) [PMID 12637547]; EVI5 (BioGRID) [PMID 16764853].
BIRC5 interacts with F2RL1 (BioGRID) [PMID 20826780]; FBXL7 (BioGRID) [PMID 25778398, 28218735, 36450751]; GAS2L3 (IntAct/BioGRID) [PMID 24571573]; GDAP1 (IntAct) [PMID 32814053]; GPX4 (DIP) [PMID 27389535]; H2AX (BioGRID) [PMID 20394854, 21852011]; H2BC10 (IntAct/BioGRID) [PMID 25281560]; H2BC4 (IntAct/BioGRID) [PMID 25281560]; H2BC6 (IntAct/BioGRID) [PMID 25281560]; H2BC7 (IntAct/BioGRID) [PMID 25281560]; H2BC8 (IntAct/BioGRID) [PMID 25281560]; H3-3A (BioGRID) [PMID 36089195]; H3-3B (BioGRID) [PMID 36089195]; H3-4 (BioGRID) [PMID 23281010]; H3C1 (BioGRID) [PMID 36089195]; H3C10 (BioGRID) [PMID 36089195]; H3C11 (BioGRID) [PMID 36089195]; H3C12 (BioGRID) [PMID 36089195]; H3C13 (BioGRID) [PMID 20929775]; H3C14 (BioGRID) [PMID 20929775]; H3C15 (BioGRID) [PMID 20929775]; H3C2 (BioGRID) [PMID 36089195]; H3C3 (BioGRID) [PMID 36089195]; H3C4 (BioGRID) [PMID 36089195]; H3C6 (BioGRID) [PMID 36089195].
BIRC5 interacts with H3C7 (BioGRID) [PMID 36089195]; H3C8 (BioGRID) [PMID 36089195]; HBZ (IntAct/BioGRID) [PMID 28514442, 33961781]; HDAC6 (BioGRID) [PMID 22334690]; HSP90AA1 (BIND/BioGRID/HPRD) [PMID 15894266]; HTT (IntAct) [PMID 32814053]; INCENP (BIND/IntAct/DIP/BioGRID/HPRD) [PMID 11516652, 12925766, 16239925, 16571674, 17099693, 17956729 and 8 more]; JTB (IntAct) [PMID 21225229]; JUN (BIND) [PMID 15546613]; KCNJ6 (BioGRID) [PMID 15218035]; KIF14 (BioGRID) [PMID 31586073]; KIF23 (BioGRID) [PMID 31586073]; LAMTOR4 (IntAct/BioGRID) [PMID 28514442, 33961781]; LAMTOR5 (IntAct/BioGRID) [PMID 28807996, 30692632, 32296183]; MBD2 (BIND) [PMID 14633992]; MDC1 (BioGRID) [PMID 20394854, 21852011]; MED1 (IntAct/BioGRID) [PMID 28514442]; MED10 (IntAct/BioGRID) [PMID 28514442, 33961781]; MED14 (IntAct/BioGRID) [PMID 28514442, 33961781]; MED17 (IntAct/BioGRID) [PMID 28514442, 33961781]; MED18 (IntAct/BioGRID) [PMID 28514442, 33961781]; MED20 (IntAct/BioGRID) [PMID 28514442, 33961781]; MED21 (IntAct/BioGRID) [PMID 28514442, 33961781]; MED22 (IntAct/BioGRID) [PMID 28514442, 33961781]; MED29 (IntAct/BioGRID) [PMID 28514442, 33961781].
BIRC5 interacts with MED30 (IntAct/BioGRID) [PMID 28514442, 33961781]; MED31 (IntAct/BioGRID) [PMID 28514442, 33961781]; MED4 (IntAct/BioGRID) [PMID 28514442]; MED6 (IntAct/BioGRID) [PMID 28514442, 33961781]; MED8 (IntAct/BioGRID) [PMID 28514442, 33961781]; MYH10 (BioGRID) [PMID 31315909]; NCOA3 (BIND) [PMID 15788656]; NCOR1 (BIND) [PMID 15531890, 15788656]; NCOR2 (BIND) [PMID 15531890]; NSUN4 (DIP) [PMID 27389535]; OGT (BioGRID) [PMID 32994395]; OPTN (IntAct) [PMID 32814053]; PEX26 (IntAct) [PMID 32814053]; PINK1 (IntAct) [PMID 32814053]; PPP1CC (IntAct/BioGRID) [PMID 17274640]; PRC1 (BioGRID) [PMID 31586073]; PRKDC (BioGRID) [PMID 20394854, 21852011]; PRKN (BioGRID) [PMID 26148234]; PTCD1 (DIP) [PMID 27389535]; PYCARD (IntAct/BioGRID) [PMID 28514442, 33961781]; RAB11B (DIP) [PMID 27389535]; RAF1 (BioGRID) [PMID 36244648]; RAN (IntAct/BioGRID) [PMID 23251006]; RASA1 (HPRD) [PMID 11976319]; RB1 (BIND) [PMID 15271987].
BIRC5 interacts with RBL2 (BIND) [PMID 10766737, 15271987, 15525513, 15861133]; S100A2 (BioGRID) [PMID 33961781]; S100P (BioGRID) [PMID 33961781]; SNCA (IntAct) [PMID 32814053]; SRC (BIND) [PMID 15788656]; SSC5D (IntAct/BioGRID) [PMID 28514442, 33961781]; STAMBPL1 (BioGRID) [PMID 31817770, 35066747]; STAU1 (BioGRID) [PMID 36232890]; TAF1 (BIND) [PMID 15988478]; TARDBP (IntAct) [PMID 32814053]; TP53BP1 (BioGRID) [PMID 21852011]; TRAP1 (DIP) [PMID 27389535]; UBD (BioGRID) [PMID 36152057]; UCHL1 (IntAct) [PMID 32814053]; UFD1 (BioGRID) [PMID 16322459]; USF2 (IntAct/BioGRID) [PMID 17353931]; USP19 (BioGRID) [PMID 35918893]; USP22 (BioGRID) [PMID 32973959]; USP35 (BioGRID) [PMID 34438346]; USP38 (BioGRID) [PMID 34438346]; USP9X (BioGRID) [PMID 16322459]; XIAP (IntAct/BioGRID/HPRD) [PMID 15218035, 17613533, 21536684, 24083380]; XPO1 (IntAct/BioGRID/HPRD) [PMID 17099693]; XRCC6 (BioGRID) [PMID 20394854, 21852011]; ZBTB2 (BioGRID) [PMID 33301849].
BIRC5 is affected by zinc(2+) (IntAct) [PMID 14681455, 23175282].
BIRC5 is in a complex with AURKA (CORUM) [PMID 11976319]; AURKB (IntAct/CORUM) [PMID 11976319, 12925766, 14681455, 15260989, 16571674, 16764853 and 2 more]; CDCA8 (IntAct/CORUM) [PMID 14681455, 15260989, 16571674, 17099693, 23175282]; EVI5 (CORUM) [PMID 16764853]; INCENP (IntAct/CORUM) [PMID 12925766, 14681455, 16571674, 16764853, 17099693, 23175282]; RASA1 (CORUM) [PMID 11976319]; XPO1 (CORUM) [PMID 17099693].